Organism: Mus musculus
Source: MSigDB 2026.2.Mm, Mammalian Phenotype Ontology

Members (26):
- Nkx2-5 (NK2 homeobox 5)
- Aars1 (alanyl-tRNA synthetase 1)
- Shc1 (src homology 2 domain-containing transforming protein C1)
- Ptpn11 (protein tyrosine phosphatase, non-receptor type 11)
- Ldb3 (LIM domain binding 3)
- Myh6 (myosin, heavy polypeptide 6, cardiac muscle, alpha)
- Lmod2 (leiomodin 2 (cardiac))
- Srsf5 (serine and arginine-rich splicing factor 5)
- Il6 (interleukin 6)
- Cav1 (caveolin 1, caveolae protein)
- Actn2 (actinin alpha 2)
- Ace2 (angiotensin converting enzyme 2)
- Scube3 (signal peptide, CUB domain, EGF-like 3)
- Rbm20 (RNA binding motif protein 20)
- Klk1 (kallikrein 1)
- Synm (synemin, intermediate filament protein)
- Tnni3k (TNNI3 interacting kinase)
- Tbx20 (T-box 20)
- Mrgprd (MAS-related GPR, member D)
- Rxra (retinoid X receptor alpha)
- Fkbp1a (FK506 binding protein 1a)
- Serac1 (serine active site containing 1)
- Shroom3 (shroom family member 3)
- Trim54 (tripartite motif-containing 54)
- Nos3 (nitric oxide synthase 3, endothelial cell)
- Agtr2 (angiotensin II receptor, type 2)

Set: MP_DECREASED_HEART_LEFT_VENTRICLE_WALL_THICKNESS
decrease in the depth of the cardiac wall of the heart left ventricle
Exact source: MP:0021158
